Structure: Pcd5 neuroblast
Species: Drosophila melanogaster
Database: Alliance of Genome Resources curated wild-type expression
Description: Neuroblast 5 of the dorsal central protocerebrum.
Identifier: FBbt:00005868
Parent terms: is a dorsal central protocerebral neuroblast

Genes expressed here (1):
- tll (tailless): (embryonic stage 10, in situ reporter) PMID:12835380; (embryonic stage 11, in situ reporter) PMID:12835380
